autosomal recessive limb-girdle muscular dystrophy type 2O
Danio rerio, Alliance of Genome Resources disease annotations

An autosomal recessive limb-girdle muscular dystrophy that has material basis in homozygous mutation in the gene encoding protein O-mannose beta-1,2-N-acetylglucosaminyltransferase (POMGNT1) on chromosome 1p34.

Identifier: DOID:0110292
Synonyms: autosomal recessive limb-girdle muscular dystrophy 15; LGMD2O; LGMDR15; MDDGC3; muscular dystrophy-dystroglycanopathy (limb-girdle) type C3; muscular dystrophy-dystroglycanopathy limb-girdle POMGNT1-related
Parent terms: is a autosomal recessive limb-girdle muscular dystrophy
Evidence codes: IEA electronic annotation

Associated genes (1):
- pomgnt1 (protein O-linked mannose N-acetylglucosaminyltransferase 1 (beta 1,2-)): implicated via orthology, IEA based on POMGNT1 (Hsa)
